# DPCR1

Organism: Homo sapiens
Source: miEAA, miRTarBase mature

microRNAs (7):
- hsa-miR-766-5p
- hsa-miR-5582-3p
- hsa-miR-6891-5p
- hsa-miR-3173-3p
- hsa-miR-24-2-5p
- hsa-miR-24-1-5p
- hsa-miR-624-3p
